# hsa-miR-378h

Organism: Homo sapiens
Source: ENCORI (starBase), predicted sites supported by Argonaute CLIP-seq

Targets (478):
AC025165.3, AC118553.2, ACACA, ACAP2, ACP1, ADAR, ADD2, ADGRE5, ADIPOR2, AGK, AGO1, AHCTF1, AKAP11, AKAP13, AL031708.1, AL035461.3, ALDH3A2, AMMECR1L, AMOT, ANKRD52, ANP32E, AP2M1, AP5Z1, APLP2, APP,
ARHGAP11A, ARHGEF12, ARID1A, ARID5B, ARL10, ARL8B, ARMH3, ASPM, ATF6, ATG12, ATP2A2, ATP2B2, ATP6V1E1, ATRN, ATXN7L3B, B3GALT6, BAZ1B, BCCIP, BEND4, BICRA, BLTP3A, BMP2, BRAF, BRD3, BRD4,
BSN, C11orf87, C12orf43, C1orf116, C1orf21, C4orf46, CAB39, CALD1, CAMSAP3, CAND1, CAPRIN2, CARM1, CAVIN1, CBX3, CCDC93, CCR7, CDC23, CDC42BPA, CDC50A, CDCA8, CDS2, CEBPG, CELSR3, CHAMP1, CHD9,
CHPT1, CIZ1, CLOCK, CMYA5, CNOT6, COASY, COL6A2, COX15, CPD, CRAMP1, CREBRF, CRLF3, CRLS1, CSRNP3, CTNNA1, CTSF, CTTNBP2, D2HGDH, DBF4, DBN1, DCBLD2, DCK, DCTN5, DDAH1, DDI2,
DDX3X, DDX6, DEDD, DFFA, DGCR2, DGCR8, DHX36, DLAT, DMXL2, DYNC1LI2, DYRK1A, E2F2, EFNA5, EIF4E2, EIF4G3, ELK4, ENSA, ENTR1, EPDR1, ERGIC1, EYA3, FAM219B, FAM8A1, FBXL20, FGF12,
FGFBP3, FKBP5, FKBP9, FLNA, FMNL3, FOSL1, FOSL2, FRS2, FYCO1, FZD5, GALNT3, GALNT6, GATA2, GDAP1, GET1, GFPT1, GLOD4, GNA13, GNG12, GOLGA3, GPM6B, GPR180, GPT2, GSTA4, GUCD1,
HACD2, HAPSTR1, HARS1, HERC2, HIC2, HIPK2, HIPK3, HIVEP3, HMGCS1, HNRNPA1, HOXB3, HP1BP3, HSPA12A, ICE2, IGF1R, IGF2BP1, IGFBP4, IL6ST, INHBB, INTS4, IPO9, IRGQ, ISCA1, ITGA2, ITPRIPL2,
JADE2, JPT2, KCNIP2, KCNJ10, KCNJ11, KCTD10, KDM5A, KDM5C, KLHL21, KLK4, KMT2A, KMT2D, KMT2E, KMT5B, KPNA6, KPNB1, LDB3, LDLRAD2, LETM1, LIPG, LNPEP, LRRC20, LRRFIP2, MACROH2A1, MAGI3,
MAP1B, MAPK1, MARCKS, MBIP, MED13, MED26, MEF2D, MGAT5, MKLN1, MLXIP, MNT, MOCS1, MPHOSPH8, MREG, MROH7-TTC4, MRPS16, MRTFB, MSI2, MSL2, MTPAP, MUC5B, MYO18A, MYO1B, MYO1C, NAA15,
NAPG, NCAPD2, NCAPG, NCEH1, NCOR2, NCR3LG1, NDFIP2, NDST1, NFAT5, NFIB, NFIX, NFX1, NHLRC2, NHSL3, NID1, NIPA1, NISCH, NKX3-1, NMNAT2, NR3C1, NR4A1, NRP1, NT5DC1, NT5DC3, NT5E,
NUAK2, NUB1, NUFIP2, NUMB, NUP155, NUP160, NUP58, NYNRIN, ONECUT2, PAFAH1B1, PAIP2, PAK1, PAK2, PAPOLA, PARD6G, PAXX, PCDH1, PDCD7, PDIA4, PDIK1L, PDK1, PDS5A, PDXP, PEBP1, PEF1,
PEG10, PGR, PHC1, PHC3, PHF20, PHLDA1, PI4K2A, PIGS, PIK3R3, PIM2, PINX1, PIP4K2A, PITPNA, PITPNM2, PLAGL2, PLEKHA2, PLEKHG5, PLEKHO2, PLPP2, PMP22, PODXL, POLA2, POLR2C, POU2F1, PPARA,
PPFIA2, PPP1R8, PRKAR1A, PRKDC, PRRC2C, PSMD1, PTGES3, PTK2, PTPN11, PTPRT, PUS7L, PWP1, PXN, RAB10, RAB13, RAB1B, RALGAPB, RAN, RANBP10, RAP1A, RAPGEF5, RAPH1, RBM14, RBM14-RBM4, RBM4,
RBMS1, RBX1, RC3H2, RCC2, RDH10, RDH11, REST, RFC1, RHBDD1, RIMS4, RIPOR1, RIT1, RLIG1, RMND5A, RNF168, ROBO4, RPL15, RPL23A, RPL31, RPN2, RPS6KA2, RREB1, RSL1D1, SAMD1, SAR1B,
SARM1, SBDS, SBF1, SCML1, SCRG1, SDAD1, SEC63, SECISBP2L, SEH1L, SELENOW, SERINC1, SESTD1, SETD5, SETD7, SFSWAP, SFT2D3, SFXN5, SGCB, SHANK3, SKP2, SLC25A13, SLC25A6, SLC29A1, SLC2A1, SLC31A1,
SLC38A1, SLC60A1, SLC71A1, SLC7A1, SLC7A5, SLC7A6, SMURF2, SOBP, SOX6, SOX7, SPATA2, SPHKAP, SPOPL, SRSF2, SRSF3, SSH1, SSH2, STXBP5L, STYX, SUCO, SYNGR2, TACC1, TAF4, TAOK2, TBC1D16,
TBC1D20, TBCK, TBX3, TCF3, TCF4, TCOF1, TENT4B, TFCP2L1, TGFBRAP1, THUMPD1, TMEM167A, TMEM181, TMEM245, TMEM65, TMEM86A, TNRC6B, TNS3, TOB2, TOLLIP, TOR1B, TRIM4, TRIM44, TSFM, TSPAN14, TTC4,
TULP4, UBE2W, UBL4A, UBR1, USP38, USP53, UTY, VAMP2, VANGL1, VAT1L, VCP, VKORC1L1, VPS35, WARS1, WASL, WDCP, WDR75, WNK1, WSB2, WWTR1, XPNPEP3, XPO5, XYLB, Z83844.2, ZBTB20,
ZBTB43, ZBTB5, ZC3H18, ZC3HAV1, ZC3HAV1L, ZCCHC24, ZDHHC2, ZDHHC9, ZFP36L2, ZFTA, ZHX1, ZKSCAN1, ZMIZ2, ZNF134, ZNF189, ZNF207, ZNF213, ZNF317, ZNF331, ZNF507, ZNF521, ZNF609, ZNF623, ZNF638, ZNF652,
ZNF704, ZNF776, ZRANB1
